Organism: Homo sapiens
Source: ChEA3 tissue library, innate immunity
Content: genes co-expressed with the factor in samples of this tissue

Co-expressed genes (300):
BATF2, APOL2, ISG20, APOL1, GBP1P1, PML, NOD1, RTP4, SHFL, IL27, SLC25A28, IFI35, HAPLN3, DHX58, IL15RA, RBCK1, CD40, CDC42EP2, DYNLT1, MOV10, ISG15, IL15, SLAMF7, DNAAF1, CTNNBL1,
NECTIN2, SOCS1, GBP2, PDGFRL, ADPRS, RIGI, ITPKC, PTGIR, PHF11, FFAR3, ACOX3, ATP10A, ARID5A, SSTR2, PXT1, FBXO6, MUC1, ANO7L1, CYP7B1, IFI44, TICAM2, BLVRA, STIMATE-MUSTN1, CGAS, RHCG,
RNF19B, ACOD1, CCL5, TRADD, N4BP2L1, PARP12, OSR2, OASL, GPR132, PANX1, RND1, SLAMF1, HERC6, PRPF3, GCH1, ANGPTL4, CR1L, IL1RN, FAM177A1, NEURL3, HESX1, PGM5, MMAA, ZBTB42, STAT4,
GSDMD, GNRH2, TMEM140, TDRD7, EXOC3L1, GBP1, RELA, STAT5A, PTX3, GTF2B, TNFSF9, GPR42, HLA-F, ITIH4, LRRC32, TMEM106A, STX5, OGFR, CNP, BLZF1, MX2, CASP10, PARP11, TMPRSS13, MEFV,
HES4, CTD-2521M24.13, EPSTI1, NCOA7, MRPS24, IL7, TMEM63B, TRAF3IP2, BCL2A1, OXTR, RAD9A, RIPK1, APOL6, AIM2, ACOT9, SPATA31E1, SLCO3A1, ADA, BLACE, VPS9D1, PTGES3P1, TRIP10, CMPK2, TAP1, IRF2,
RTCB, ZNF277, XXBAC-BCX360G3.2, XXBAC-BPG554J19.2, ATXN7L1, CD274, LAP3, UBE2L6, SMCO4, DCP1A, KISS1R, SP140L, CYRIA, TRAF1, IL10, ANKRD22, GBP4, IFIH1, HELZ2, PARP10, SPSB1, CEBPD, NKX3-1, TRIM21, PARP14,
IRF1, TRIM5, TMEM217, CASP5, PERM1, IFITM3, LIMS2, FPGS, ADIRF, RP11-234B24.6, CSAG1, TRIM26, SERPINB1, PRR5, IDO1, XAF1, HDX, BATF, SYTL3, TNIP1, TMEM62, NOCT, RP11-705C15.2, RNF114, ADRB2,
WBP4, OPTN, ZC3HAV1, SECTM1, TICAM1, RSAD2, RDH14, BAG1, CDCA4, TRIP4, HPN, MASTL, RPS6KC1, IFIT5, HOXD11, OSER1, CMAHP, ELK1, STAT2, BCL3, GTPBP1, TTC38, ZNFX1, ZNRF2, TGM7,
HERC5, DEFB1, CSAG3, SAXO1, CCDC9, HLA-K, GJA9, CMTR1, XXBAC-BPG541D20.6, ZNF200, ZNRF1, TNFSF13B, FBXL8, IRF9, ADAD2, APOBEC3F, EHD1, TNIP3, STIMATE, BCORP1, IL10RA, CASP7, TRIM25, TSPAN33, RP5-966M1.6,
C11orf96, LYSMD2, TNFAIP8, PLGRKT, PLSCR1, GBP3, TENT2, CAPSL, ABTB2, NIPAL4, IFIT3, EXT1, C3orf38, PNPT1, RUMY1, CCDC71L, AANAT, GFPT2, RP11-726G1.1, YJU2, RBM7, DUSP2, STRIP2, CFAP99, MCOLN2,
TMEM54, PTPN2, RP11-574K11.31, WARS1, C1orf21, CLCF1, GGCT, FAM186B, PLEKHN1, NAPA, RIPK2, MAMLD1, UBE2S, GJA4, GCGR, ICAM1, EZH2, PRXL2C, OAS1, LILRB2, DIRC3, CCRL2, NFKB2, DTX3L, CTD-3088G3.8,
HMGN2P46, SQOR, TNFAIP2, CARINH, UBE2Z, CASP4, RNF122, LITAF, HCG4P11, BATF3, SCN1B, JAK2, RP11-12A2.1, STARD5, DDX52, ETV3L, SP110, KAT5, ARL5B, RNF31, RHOU, DDX60L, SOCS2, TP53INP2, HLX

Transcription factor: ETV7 (ETS variant transcription factor 7)
